Organism: Homo sapiens
Source: Harmonizome dataset TISSUES Curated Tissue Protein Expression Evidence Scores
Set type: tissue
Association: protein-tissue associations by integrating evidence from manual literature curation
Measurement: association by literature curation

Genes (10):
- APOBR (apolipoprotein B receptor)
- BLTP2 (bridge-like lipid transfer protein family member 2)
- CAB39L (calcium binding protein 39 like)
- CLEC4E (C-type lectin domain family 4 member E)
- MMP17 (matrix metallopeptidase 17)
- PLSCR1 (phospholipid scramblase 1)
- SCN8A (sodium voltage-gated channel alpha subunit 8)
- SIVA1 (SIVA1 apoptosis inducing factor)
- TFEC (transcription factor EC)
- TLR9 (toll like receptor 9)

Set: monocytic leukemia cell
A cell of leukemia characterized by the proliferation of monocytes and monoblasts in the blood. (BRENDA Tissue and Enzyme Source Ontology, BTO_0002420)
